Organism: Homo sapiens
Source: DisGeNET, curated associations
Class: Disease or Syndrome

Associated genes (34):
- ADORA1 (adenosine A1 receptor): score 0.30; CTD; 1 papers
- ALOX5 (arachidonate 5-lipoxygenase): score 0.30; CTD; 1 papers
- ATF3 (activating transcription factor 3): score 0.30; CTD; 1 papers
- C3 (complement C3): score 0.30; CTD; 1 papers
- SERPINH1 (serpin family H member 1): score 0.30; CTD; 1 papers
- EDN1 (endothelin 1): score 0.30; CTD; 1 papers
- FOS (Fos proto-oncogene, AP-1 transcription factor subunit): score 0.30; CTD; 1 papers
- GABRA6 (gamma-aminobutyric acid type A receptor subunit alpha6): score 0.30; CTD; 1 papers
- CXCL2 (C-X-C motif chemokine ligand 2): score 0.30; CTD; 1 papers
- HSPD1 (heat shock protein family D (Hsp60) member 1): score 0.30; CTD; 1 papers
- ICAM1 (intercellular adhesion molecule 1): score 0.30; CTD; 1 papers
- IGF1 (insulin like growth factor 1): score 0.30; CTD; 1 papers
- IL1B (interleukin 1 beta): score 0.30; CTD; 1 papers
- IL6 (interleukin 6): score 0.30; CTD; 3 papers
- IL6ST (interleukin 6 cytokine family signal transducer): score 0.30; CTD; 1 papers
- CXCR2 (C-X-C motif chemokine receptor 2): score 0.30; CTD; 1 papers
- IL11 (interleukin 11): score 0.30; CTD; 1 papers
- JUNB (JunB proto-oncogene, AP-1 transcription factor subunit): score 0.30; CTD; 1 papers
- MMP9 (matrix metallopeptidase 9): score 0.30; CTD; 1 papers
- NGF (nerve growth factor): score 0.30; CTD; 1 papers
- PLAT (plasminogen activator, tissue type): score 0.30; CTD; 4 papers
- PLAU (plasminogen activator, urokinase): score 0.30; CTD; 3 papers
- PLD1 (phospholipase D1): score 0.30; CTD; 1 papers
- S100A5 (S100 calcium binding protein A5): score 0.30; CTD; 1 papers
- CCL2 (C-C motif chemokine ligand 2): score 0.30; CTD; 3 papers
- CCL7 (C-C motif chemokine ligand 7): score 0.30; CTD; 1 papers
- SOD2 (superoxide dismutase 2): score 0.30; CTD; 1 papers
- STAT3 (signal transducer and activator of transcription 3): score 0.30; CTD; 1 papers
- TNFAIP6 (TNF alpha induced protein 6): score 0.30; CTD; 1 papers
- XDH (xanthine dehydrogenase): score 0.30; CTD; 1 papers
- FGF21 (fibroblast growth factor 21): score 0.30; CTD; 1 papers
- IL22 (interleukin 22): score 0.30; CTD; 1 papers
- SMOX (spermine oxidase): score 0.30; CTD; 1 papers
- SPHK2 (sphingosine kinase 2): score 0.30; CTD; 1 papers

Disease: Thrombotic Infarction, Middle Cerebral Artery
UMLS: C0751848
